GO0014808 release of sequestered calcium ion into cytosol by sarcoplasmic reticulum
Homo sapiens, miEAA, miRWalk GO mature

microRNAs (7):
hsa-miR-335-5p, hsa-miR-17-5p, hsa-miR-25-3p, hsa-miR-375-3p, hsa-miR-24-3p, hsa-miR-26b-5p, hsa-let-7c-5p
